Organism: Homo sapiens
Source: Enrichr library Rummagene kinases
Set type: gene sets mined from supplementary tables of open-access papers
Resource: https://rummagene.com/

Genes (42):
LPXN, TPRN, PHLDB1, PER2, MED16, ZBTB7A, DOP1A, TNNT3, FOXG1, ZFR2, FKBP10, PRRC2A, PDE9A, OSR2, GNAS, NUDCD3, FEZF2, ZC3H3, ZC3H10, DNAJB1, AEBP2, LOXHD1, DSCAM, CAMTA1, GHSR,
KIAA1549L, OTX2, CHD9, SLC43A2, SLC61A1, BICDL2, KLF6, STAU1, DIP2C, ADAM12, TRAPPC9, RFX2, RABEP1, TSLIG3C, CEP170, SH2B1, NCAPD3

Set: PMC9304422-41698 2022 295 MOESM3 ESM.xlsx-DM eosinophils-Genes DMPK
Study: PMC9304422
